Organism: Homo sapiens
Source: DisGeNET, all sources
Class: Finding

Score 0.1 to 0.3 (6):
CHD2, DNM1, GABRB3, MAPK10, SCN1A, CUX2

Disease: EEG with focal sharp slow waves
UMLS: C4023479
